# ZNF146 (zinc finger protein 146)

Organism: Homo sapiens
Source: ChEA3 tissue library, upper GI
Content: genes co-expressed with the factor in samples of this tissue

Co-expressed genes (300):
OR7E128P, ATP13A3, CCDC102B, RP11-420A21.1, LUZP4P1, CLDND1, RP11-382N13.1, AC098824.6, LMBRD2, EEF1G, RP11-1396O13.2, RPS2P44, HNRNPA1P10, DDX17, GLT8D1, PRKAR1A, H3P44, CPD, PWWP3B, S1PR5, RP11-478C6.2, RPLP0, GANAB, PANK4, EFR3A,
AC011290.5, RP11-863K10.4, HIGD1AP17, ACTL6A, CTNNB1, EIF4B, HNRNPH1, ILF3, IARS1, MSH6, IQGAP3, PGRMC1, CPSF6, HSPA8P1, SKP1P1, SLC4A4, TAS2R19, CANX, H4C6, RPS3AP30, TMEM123, NMNAT1P1, RP11-326E7.1, BCLAF1, BX842568.2,
COL5A2, HTR1B, RP11-93K22.1, AL121578.7, CYFIP1, LAMB1, OGT, COL4A1, ZC3H11A, SENP6, APP, FUBP1, TAS2R20, XRCC5, HSPA5, KLHL18, LGR5, RP11-575G13.2, SF1, RNF103-CHMP3, BNIP3P17, HNRNPA1P16, MYH10, FREM2, RAD21,
USP8P1, PEG3, DHX9, RP11-488L18.4, CNOT11, SP1, SH3PXD2A, IGFBP5, HSP90B1, TRAM1, GTF2IP4, PLCG1, LAMC1, ALKBH1, ZNF318, SACS, PPP3R1, COL4A5, AC006335.11, DST, GOLGA8A, UBTD2, RUSF1, HNRNPK, RIMBP3C,
POSTN, SLC71A1, CPSF7, PAFAH1B1, EID2B, OTOG, SGSH, FKBP10, CALR, LGR4, ZBTB24, RP11-677M14.5, SULT1E1, RRP1B, RP11-190C22.1, FABP5P10, LENG8, ALDH18A1, DNAJC13, FABP5P1, U2AF2, TAS2R6P, KAT6A, CAPRIN1, SP3,
TASOR2, RP3-468K18.6, PPP3CC, TBC1D4, HEYL, PTGFRN, PHF10, HMGCR, ASCC3, BAG6, PDIA6, ARHGAP21, FAT4, ADGRA2, SHLD2P2, DDX5, SMCHD1, EXOC6, NFE2L1, FAT1, UBFD1, AOC2, CHML, PXDN, CPT1A,
CD46, CBL, TRIO, DICER1, BPNT2, ZNF263, PJA1, ZBTB1, JPH1, CASK, RP11-677M14.6, COL4A2, TRIP12, PTBP3, HLTF, SETX, VCAN, MOB1B, SFPQ, CCL26, OPCML, PRSS55, TADA1, PIP4K2B, ARPP19,
TOMM70, GFM1, LANCL1, SEPTIN11, BLOC1S5-TXNDC5, U2SURP, FBXO30, SETD2, CDV3, MLNR, RP11-192M23.1, ZDHHC21, ANKRD16, STT3B, CAMSAP2, GNG12, HNRNPA1P21, AC006116.22, PPP6R3, RIMKLB, H3C9P, SREBF2, UGT8, H2BC3, BTAF1,
PHF2, CADPS2, SRP9, SEPTIN8, RP11-598P20.3, AHCTF1, PNPT1P1, ZNF840P, SETD5, ZNF354B, TRPC4AP, HSPA8P4, CTD-2005D20.1, EEF1A1P29, BTBD3, CCKBR, TMED10, MARCHF7, ZSCAN22, OSBPL1A, WASHC2A, ADAR, FAM199X, GDI2, EPC2,
HDLBP, EEF1A1, VWA7, GATA5, MECR, EPDR1, ZNF256, PPFIA1, COPG1, VAMP1, WDR35, RP1-37M3.8, COL12A1, USP17L7, RP11-278L15.6, LASP1, PICALM, EPHB4, ZMYM4, RP11-359E7.3, RPN1, RPL7AP6, ZBED6, APH1A, PTK7,
BAZ1B, COPB1, SLC39A7, GPSM3, RP11-835E18.4, SEPTIN2, COL6A3, TOMM20, ECT2, EEF2, CTB-78O21.1, ISY1-RAB43, THAP12, SPTBN1, LAMA4, BZW2, THEMIS, PGM1, TOP2B, PBX2, MCM3, XRCC1, NSD1, MTMR8, AC009133.23,
TPM3P9, YEATS2, TRIM24, NUP205, LARP4, CAPZA3, DHX34, PRPS2, HECTD1, TCF20, NID2, TAS2R31, RP11-111K18.1, TCFL5, KLKP1, SS18, ALMS1, NONO, FBN3, ATP2B4, RTL5, CKAP5, ZNF77, RC3H2, SETP20
